mRNA catabolic process
Homo sapiens, Harmonizome dataset GO Biological Process Annotations 2023

The chemical reactions and pathways resulting in the breakdown of mRNA, messenger RNA, which is responsible for carrying the coded genetic 'message', transcribed from DNA, to sites of protein assembly at the ribosomes. (Gene Ontology, GO_0006402)

Link: http://amigo.geneontology.org/amigo/term/GO_0006402
Set type: biological process
Association: gene-biological process associations from curated gene annotations
Measurement: association by literature curation

Genes (44):
NUDT16L1, CNOT10, NUDT16, SLFN14, NANOS2, AGO3, MRTO4, RIDA, YTHDF2, PNPT1, AGO1, SUPV3L1, EXOSC10, EXOSC4, NUDT12, HSPA1B, RNH1, LSM6, ZFP36L2, TUT7, NBAS, PDE12, LSM2, ZFP36, XRN2,
EXOSC9, METTL3, DCP2, TUT4, DDX5, DIS3L2, LSM5, DHX34, THRAP3, DXO, METTL16, RC3H1, AGO4, ERN1, HSPA1A, XRN1, UPF1, NBDY, SND1
